# NOTCH3 (notch receptor 3)

Organism: Homo sapiens
Source: TFLink, small-scale evidence

Targets (4):
- APOD (apolipoprotein D): inferred by curator [TRRUST]; PMID 29087512, 21705670
- ASPH (aspartate beta-hydroxylase): inferred by curator [TRRUST]; PMID 21504125, 29087512
- GATD3 (glutamine amidotransferase class 1 domain containing 3): inferred by curator [TRRUST]; PMID 29087512, 22117196
- HES1 (hes family bHLH transcription factor 1): chromatin immunoprecipitation assay, inferred by curator [GTRD, TRRUST]; PMID 29087512, 22117196, 27924024
